Organism: Homo sapiens
Source: miEAA, NPInter mature

microRNAs (56):
- hsa-miR-106a-3p
- hsa-miR-106b-3p
- hsa-miR-1286
- hsa-miR-132-3p
- hsa-miR-155-3p
- hsa-miR-16-1-3p
- hsa-miR-17-3p
- hsa-miR-200b-3p
- hsa-miR-20a-3p
- hsa-miR-20b-3p
- hsa-miR-212-3p
- hsa-miR-302a-3p
- hsa-miR-302b-3p
- hsa-miR-302c-3p
- hsa-miR-302d-3p
- hsa-miR-302e
- hsa-miR-3165
- hsa-miR-3190-5p
- hsa-miR-338-3p
- hsa-miR-34b-3p
- hsa-miR-363-3p
- hsa-miR-367-3p
- hsa-miR-372-3p
- hsa-miR-373-3p
- hsa-miR-410-3p
- hsa-miR-4274
- hsa-miR-4299
- hsa-miR-493-3p
- hsa-miR-496
- hsa-miR-508-3p
- hsa-miR-512-3p
- hsa-miR-519a-3p
- hsa-miR-519b-3p
- hsa-miR-519c-3p
- hsa-miR-519d-3p
- hsa-miR-520a-3p
- hsa-miR-520b-3p
- hsa-miR-520c-3p
- hsa-miR-520d-3p
- hsa-miR-520e-3p
- hsa-miR-520f-3p
- hsa-miR-526b-3p
- hsa-miR-545-3p
- hsa-miR-548d-3p
- hsa-miR-548l
- hsa-miR-548q
- hsa-miR-548x-3p
- hsa-miR-551b-3p
- hsa-miR-568
- hsa-miR-570-3p
- hsa-miR-573
- hsa-miR-582-3p
- hsa-miR-622
- hsa-miR-626
- hsa-miR-655-3p
- hsa-miR-93-3p

microRNA set: DYRK4
